GO term: histone H4K8 acetyltransferase activity
Species: Candida parapsilosis CDC317
Database: Gene Ontology annotations
Description: Catalysis of the reaction: acetyl-CoA + histone H4 L-lysine (position 8) = CoA + histone H4 N6-acetyl-L-lysine (position 8).
Identifier: GO:0043996
Synonyms: histone acetylase activity (H4-K8 specific); histone acetyltransferase activity (H4-K8 specific); histone lysine N-acetyltransferase activity (H4-K8 specific)
Parent terms: is a histone H4 acetyltransferase activity
Aspect: molecular function
Evidence codes: IEA electronic annotation

Genes annotated directly (1):
- HAT1 (histone acetyltransferase catalytic subunit): enables, IEA
